Organism: Homo sapiens
Source: DSigDB
Evidence: ChEMBL activity

Targets (4):
- EHMT2 (euchromatic histone lysine methyltransferase 2): Potency 19952.6 nM
- MAPK1 (mitogen-activated protein kinase 1): Potency 12589.3 nM
- MAPT (microtubule associated protein tau): Potency 12589.3 nM; Potency 15848.9 nM
- POLB (DNA polymerase beta): Potency 28183.8 nM

Compound: Chelerythrine chloride
